Lhx6
Mus musculus, miEAA, TransmiR Transcription factors precursor

microRNAs (2):
- mmu-mir-6236
- mmu-mir-101c
